# Cutaneous lymphoma

Organism: Homo sapiens
Source: Enrichr library DisGeNET
Set type: genes associated with a disease
Resource: https://www.disgenet.org

Genes (26):
- BCL2 (BCL2 apoptosis regulator)
- BCL6 (BCL6 transcription repressor)
- CASP1 (caspase 1)
- CCND1 (cyclin D1)
- CD19 (CD19 molecule)
- CD22 (CD22 molecule)
- CD44 (CD44 molecule (IN blood group))
- HLA-G (major histocompatibility complex, class I, G)
- HOXC5 (homeobox C5)
- HOXC6 (homeobox C6)
- IFNA1 (interferon alpha 1)
- IFNA13 (interferon alpha 13)
- IFNG (interferon gamma)
- IL10 (interleukin 10)
- IL2 (interleukin 2)
- IL3 (interleukin 3)
- JUNB (JunB proto-oncogene, AP-1 transcription factor subunit)
- NCAM1 (neural cell adhesion molecule 1)
- NFKB2 (nuclear factor kappa B subunit 2)
- RHOJ (ras homolog family member J)
- TARP (TCR gamma alternate reading frame protein)
- TNFRSF8 (TNF receptor superfamily member 8)
- TP53 (tumor protein p53)
- TRG (T cell receptor gamma locus)
- TRGC1 (T cell receptor gamma constant 1)
- TSC22D3 (TSC22 domain family member 3)
